# SRMS (src-related kinase lacking C-terminal regulatory tyrosine and N-terminal myristylation sites)

Organism: Homo sapiens
Source: KEA3, BioGRID 2021 library
Content: binding partners from BioGRID

Interacting proteins (6):
- DUXAP9 (double homeobox A pseudogene 9)
- HSPB1 (heat shock protein family B (small) member 1)
- NCK2 (NCK adaptor protein 2)
- NEDD4 (NEDD4 E3 ubiquitin protein ligase)
- NEDD4L (NEDD4 like E3 ubiquitin protein ligase)
- SKAP2 (src kinase associated phosphoprotein 2)
